DGIdb Drug Targets 2026
Organism: Homo sapiens
Source: Harmonizome
Sets of proteins targeted by drugs by data aggregation

SLC5A2 (TOFOGLIFLOZIN)
CYP3A4 (CHOLINE CHLORIDE)
GALR2 (GALANIN(3-30) (HUMAN))
MRPL36, RPSA (LINCOMYCIN HYDROCHLORIDE)
SELP (SELECTIN P LIGAND)
GPX4 (GPX4 INHIBITOR C18)
GALR1, GALR2 ([125I][TYR26]GALANIN (HUMAN))
GNRHR (WAY-207024)
EEF2 (LMB-7)
COX8A (NCX 1022)
TFPI, F10 (ANDEXANET ALFA)
S1PR2, S1PR3, S1PR5, S1PR4, S1PR1 (FINGOLIMOD LAURYL SULFATE)
PTGS1, PTGS2 (PEPTIDE 30 [PMID: 27019010])
IMPA1, GSK3A, GSK3B (LITHIUM CARBONATE; A carbonate salt that has formula CO3.2Li. (Chemical Entities of Biological Interest Ontology, CHEBI_6504))
SSTR4, SSTR3, SSTR2 (BIM 23068)
NLRP3 (COMPOUND 15Z [PMID: 38029358])
KRAS (SIMEPREVIR SODIUM)
CHRNG, CHRND, CHRNE, CHRNB1, CHRNA1 (PIPECURONIUM BROMIDE)
CYP17A1 (YXG-158)
EED (MAK683)
FOLH1 (CYT-500 177LU)
P2RX7 (JNJ-54175446)
VAV1 (NGT-201-12)
PROC, FGG, FGA, FGB (ANCROD)
CHRNA6 (Α-CONOTOXIN PIA)
CYP2C19 (MONO-N-ACETYL DAPSONE)
XPNPEP2 (COMPOUND 6 [PMID: 10395480])
EPHA1 (COMPOUND 20 [PMID: 23489211])
LY96, TLR4 (ERITORAN TETRASODIUM)
PIM1 (AKT INHIBITOR X)
